ornithine carbamoyltransferase deficiency
Homo sapiens, Harmonizome dataset DISEASES Text-mining Gene-Disease Association Evidence Scores

An urea cycle disorder that involves a mutated and ineffective form of the enzyme ornithine transcarbamylase. (Human Disease Ontology, DOID_9271)

Set type: disease
Association: gene-disease associations from automated text-mining of biomedical literature
Measurement: association by text-mining

Genes (45):
- OTC (ornithine transcarbamylase)
- ASL (argininosuccinate lyase)
- ASS1 (argininosuccinate synthase 1)
- CPS1 (carbamoyl-phosphate synthase 1)
- TSPAN7 (tetraspanin 7)
- UPB1 (beta-ureidopropionase 1)
- HMGCL (3-hydroxy-3-methylglutaryl-CoA lyase)
- DYNLT3 (dynein light chain Tctex-type 3)
- RPGR (retinitis pigmentosa GTPase regulator)
- MID1IP1 (MID1 interacting protein 1)
- XK (X-linked Kx blood group antigen, Kell and VPS13A binding protein)
- NAGS (N-acetylglutamate synthase)
- MMD (monocyte to macrophage differentiation associated)
- PANK1 (pantothenate kinase 1)
- ENO3 (enolase 3)
- CUTA (cutA divalent cation tolerance homolog)
- ACADS (acyl-CoA dehydrogenase short chain)
- CYBB (cytochrome b-245 beta chain)
- SLC25A13 (solute carrier family 25 member 13)
- MRPL49 (mitochondrial ribosomal protein L49)
- GALK1 (galactokinase 1)
- GYPA (glycophorin A (MNS blood group))
- HPN (hepsin)
- UMPS (uridine monophosphate synthetase)
- GK (glycerol kinase)
- FCER1A (Fc epsilon receptor Ia)
- APRT (adenine phosphoribosyltransferase)
- ADSL (adenylosuccinate lyase)
- ARG1 (arginase 1)
- UGT1A3 (UDP glucuronosyltransferase family 1 member A3)
- PTS (6-pyruvoyltetrahydropterin synthase)
- UGT1A10 (UDP glucuronosyltransferase family 1 member A10)
- UGT1A8 (UDP glucuronosyltransferase family 1 member A8)
- UGT1A5 (UDP glucuronosyltransferase family 1 member A5)
- UGT1A4 (UDP glucuronosyltransferase family 1 member A4)
- ABCB11 (ATP binding cassette subfamily B member 11)
- ABCC2 (ATP binding cassette subfamily C member 2)
- UGT1A7 (UDP glucuronosyltransferase family 1 member A7)
- UGT1A9 (UDP glucuronosyltransferase family 1 member A9)
- MMUT (methylmalonyl-CoA mutase)
- SERPINA7 (serpin family A member 7)
- PNP (purine nucleoside phosphorylase)
- SRPRA (SRP receptor subunit alpha)
- CHAT (choline O-acetyltransferase)
- DPYD (dihydropyrimidine dehydrogenase)
